Organism: Mus musculus
Source: singleCellBase
Tissue: Placentas

Markers, PMID 33141023 (1):
Igf1

Cell type: Lymphocyte cells, Placentas
Subtypes: Lymphocytes
Papers: Single nuclei RNA-seq of Mouse placental labyrinth development
